Organism: Homo sapiens
Source: RegNetwork

Targets (10):
ANKRD30BL, DHX32, FANK1, MALAT1, MTRNR2L1, PDE4DIP, ROCK1P1, SEC22B, ZNF595, ZNF718

Regulator: SUPT20H (SPT20 homolog, SAGA complex component)
